Organism: Homo sapiens
Source: MSigDB 2026.2.Hs, GO biological process

Members (9):
BAG3 BAG4 C11orf65 DNAJA1 LMAN1 LRRK2 MAPT SIAH3 SIRT4

Gene list: GOBP_NEGATIVE_REGULATION_OF_PROTEIN_LOCALIZATION_TO_MITOCHONDRION
negative regulation of protein localization to mitochondrion
Exact source: GO:1903748
